# er membrane insertion complex

Organism: Homo sapiens
Source: Harmonizome dataset GO Cellular Component Annotations 2015
Set type: cellular component

A protein complex that is involved in the post-translational delivery of tail-anchored (TA) membrane proteins to the endoplasmic reticulum. TA membrane proteins, also called type II transmembrane proteins, contain a single C-terminal transmembrane region. Some ER membrane insertion complex subunits are conserved between different species such as mammals and budding yeast. (Gene Ontology, GO_0072379)

Genes (3):
BAG6, GET4, UBL4A

Link: http://amigo.geneontology.org/amigo/term/GO:0072379
